Disease: pterygium
Species: Homo sapiens
Database: Rat Genome Database disease ontology annotations
Description: A corneal disease that is characterized by a triangular tissue growth located in cornea of the eye that is the result of collagen degeneration and fibrovascular proliferation.
Identifier: DOID:0002116
Synonyms: pterygiums; surfer's eye
Parent terms: is a corneal disease
Child terms with annotated genes: Rubinstein Taybi like Syndrome (3)
Evidence codes: EXP inferred from experiment; IAGP association of genotype and phenotype; IDA direct assay; IEP expression pattern; ISO sequence orthology

Genes annotated directly (19):
- BCL2L2 (BCL2 like 2): ISO PMID:27415790
- BRAF (B-Raf proto-oncogene, serine/threonine kinase): IAGP from ClinVar PMID:17551924
- CAT (catalase): IEP PMID:18987486
- COL7A1 (collagen type VII alpha 1 chain): IAGP from ClinVar PMID:25741868
- EFNB1 (ephrin B1): IAGP from ClinVar
- ELN (elastin): IEP PMID:11021831
- FGF2 (fibroblast growth factor 2): IEP PMID:20198298
- GSTM1 (glutathione S-transferase mu 1): onset, IAGP PMID:15273656
- IFNA2 (interferon alpha 2): EXP from CTD PMID:16723453
- KDR (kinase insert domain receptor): IEP PMID:15885787 | disease progression, IEP PMID:23376569
- MIR122 (microRNA 122): ISO PMID:27415790
- MMP2 (matrix metallopeptidase 2): disease progression, IDA PMID:19420332
- MMP9 (matrix metallopeptidase 9): disease progression, IEP PMID:19420332
- OGG1 (8-oxoguanine DNA glycosylase): susceptibility, IAGP PMID:14716324
- PECAM1 (platelet and endothelial cell adhesion molecule 1): IEP PMID:21892527
- PTPN11 (protein tyrosine phosphatase non-receptor type 11): IAGP from ClinVar PMID:11992261
- TP53 (tumor protein p53): IEP PMID:19065760
- VEGFA (vascular endothelial growth factor A): IEP PMID:15885787
- VEGFC (vascular endothelial growth factor C): IEP PMID:22801834

Further genes annotated to more specific terms (3):
- KMT2A (lysine methyltransferase 2A)
- KMT2D (lysine methyltransferase 2D)
- ASXL1 (ASXL transcriptional regulator 1)
